Organism: Danio rerio
Source: Alliance of Genome Resources curated wild-type expression
Aspect: zebrafish anatomy

Genes expressed here (174):
- ache: (Segmentation:26+ somites, RNA in situ) PMID:32948826
- ascl1a: (Segmentation:20-25 somites, RNA in situ) PMID:7813774
- ascl1b: (Segmentation:14-19 somites, RNA in situ) PMID:9007241; (Segmentation:14-19 somites, RNA in situ) PMID:7813774
- atl1: (Segmentation:26+ somites, RNA in situ) PMID:20935645
- atp6v0cb: (Segmentation:14-19 somites, RNA in situ) PMID:20839327
- aurka: (Segmentation:14-19 somites, RNA in situ) PMID:23351126
- boc: (Segmentation:14-19 somites, RNA in situ) PMID:21115611
- brd2a: (Pharyngula:Prim-5, immunohistochemistry) PMID:28549975; (Segmentation:14-19 somites, immunohistochemistry) PMID:28549975
- btbd6a: (Segmentation:14-19 somites, RNA in situ) PMID:20080956; (Segmentation:20-25 somites, RNA in situ) PMID:20080956
- cacnb4a: (Segmentation:14-19 somites, RNA in situ) PMID:18682574
- cacnb4b: (Segmentation:14-19 somites, RNA in situ) PMID:18682574
- cby1: (Segmentation:20-25 somites, RNA in situ) PMID:33131181
- ccndx: (Segmentation:26+ somites, RNA in situ) PMID:27323909
- cdh7a: (Segmentation:14-19 somites, RNA in situ) PMID:18665394
- cdkl1: (Segmentation:26+ somites, RNA in situ) PMID:21747697; (Segmentation:14-19 somites, RNA in situ) PMID:21747697
- cdkn1ca: (Segmentation:14-19 somites, RNA in situ) PMID:21147088; (Segmentation:14-19 somites, RNA in situ) PMID:19176587
- cdon: (Segmentation:14-19 somites, RNA in situ) PMID:21115611
- celsr1b: (Segmentation:26+ somites, RNA in situ) PMID:35213071
- celsr2: (Segmentation:14-19 somites, RNA in situ) PMID:35213071; (Segmentation:26+ somites, RNA in situ) PMID:35213071
- celsr3: (Segmentation:26+ somites, RNA in situ) PMID:35213071
- cers6: (Segmentation:14-19 somites, RNA in situ) PMID:23203913
- cfap53: (Segmentation:14-19 somites, RNA in situ) PMID:25504577
- chata: (Segmentation:26+ somites, RNA in situ) PMID:32948826
- chl1a (cell adhesion molecule L1 like a): (Segmentation:14-19 somites, RNA in situ) PMID:32902807
- chodl: (Segmentation:20-25 somites, RNA in situ) PMID:22457492
- chrna2a: (Segmentation:26+ somites, RNA in situ) PMID:32948826
- chrna3: (Segmentation:26+ somites, RNA in situ) PMID:32948826
- chrna7a (cholinergic receptor nicotinic alpha 7 subunit): (Segmentation:26+ somites, RNA in situ) PMID:32948826
- chst11: (Segmentation:14-19 somites, RNA in situ) PMID:19125692
- ckbb: (Segmentation:14-19 somites, RNA in situ) PMID:11731259
- clstn1: (Segmentation:20-25 somites, RNA in situ) PMID:25009257; (Pharyngula:Prim-5, RNA in situ) PMID:25009257; 1 more
- crabp2a: (Pharyngula:Prim-5, RNA in situ) PMID:22619388
- cyp26a1: (Segmentation:20-25 somites, RNA in situ) PMID:19735730
- daw1: (Segmentation:14-19 somites, RNA in situ) PMID:20568242
- dbx1a: (Segmentation:26+ somites, RNA in situ) PMID:7907015; (Segmentation:20-25 somites, RNA in situ) PMID:7907015; 4 more
- dbx1b: (Pharyngula:Prim-5, RNA in situ) PMID:17994542; (Segmentation:14-19 somites, RNA in situ) PMID:17994542
- dbx2: (Pharyngula:Prim-5, RNA in situ) PMID:17994542
- dcc: (Segmentation:26+ somites, RNA in situ) PMID:21828101
- dla: (Segmentation:14-19 somites, immunohistochemistry) PMID:19924821
- dnaaf19: (Segmentation:20-25 somites, RNA in situ) PMID:22581229
- dnaaf9: (Segmentation:14-19 somites, RNA in situ) PMID:42029186
- dnmt3aa: (Segmentation:14-19 somites, RNA in situ) PMID:24509247
- dnmt3ab: (Segmentation:14-19 somites, RNA in situ) PMID:24509247
- dpy19l1l: (Segmentation:14-19 somites, RNA in situ) PMID:40344050
- dpysl2b: (Segmentation:14-19 somites, RNA in situ) PMID:15922676
- dpysl3: (Segmentation:14-19 somites, RNA in situ) PMID:15922676
- dpysl4: (Segmentation:14-19 somites, RNA in situ) PMID:15922676
- dpysl5a: (Segmentation:14-19 somites, RNA in situ) PMID:15922676
- draxina: (Segmentation:14-19 somites, RNA in situ) PMID:22265871
- dre-mir-20a: (Segmentation:20-25 somites, RNA in situ) PMID:25833418
- dtx1: (Segmentation:14-19 somites, RNA in situ) PMID:26714454
- ebf2: (Pharyngula:Prim-5, RNA in situ) PMID:9784615; (Segmentation:14-19 somites, RNA in situ) PMID:9784615
- efhc1: (Segmentation:20-25 somites, RNA in situ) PMID:23144623
- elavl3: (Segmentation:14-19 somites, RNA in situ) PMID:20839327
- etv5a: (Segmentation:14-19 somites, RNA in situ) PMID:24101720
- fgf8a: (Segmentation:20-25 somites, RNA in situ) PMID:36827861
- foxo3a: (Segmentation:26+ somites, RNA in situ) PMID:20674670
- fsta: (Segmentation:20-25 somites, RNA in situ) PMID:20809932
- gfod1: (Segmentation:14-19 somites, RNA in situ) PMID:32197942; (Segmentation:26+ somites, RNA in situ) PMID:32197942
- gjd2b: (Segmentation:20-25 somites, RNA in situ) PMID:23939687; (Segmentation:14-19 somites, RNA in situ) PMID:23939687
- gli1: (Segmentation:20-25 somites, RNA in situ) PMID:12620981
- her13: (Pharyngula:Prim-5, RNA in situ) PMID:21586122
- her2: (Segmentation:14-19 somites, RNA in situ) PMID:25446033
- her8a: (Segmentation:14-19 somites, RNA in situ) PMID:21541299
- hmx2: (Segmentation:20-25 somites, RNA in situ) PMID:33077489
- hmx3a: (Segmentation:20-25 somites, RNA in situ) PMID:33077489
- hoxb1b: (Segmentation:10-13 somites, RNA in situ) PMID:8631251; (Segmentation:5-9 somites, RNA in situ) PMID:8631251; 4 more
- hoxb5a: (Segmentation:20-25 somites, RNA in situ) PMID:26335559; (Segmentation:14-19 somites, RNA in situ) PMID:22619388
- hoxb9a: (Segmentation:20-25 somites, RNA in situ) PMID:26335559
- hoxd4a: (Segmentation:20-25 somites, RNA in situ) PMID:26335559; (Segmentation:14-19 somites, RNA in situ) PMID:29945667
- ift46: (Segmentation:20-25 somites, RNA in situ) PMID:25722189
- irx3a: (Segmentation:14-19 somites, RNA in situ) PMID:19176587
- isl1a: (Segmentation:14-19 somites, RNA in situ) PMID:19176587
- kif15 (kinesin family member 15): (Segmentation:20-25 somites, RNA in situ) PMID:25250533; (Segmentation:14-19 somites, RNA in situ) PMID:25250533
- kif5aa: (Segmentation:14-19 somites, RNA in situ) PMID:23684767
- kif5bb: (Segmentation:14-19 somites, RNA in situ) PMID:23684767
- lbx1b: (Segmentation:14-19 somites, RNA in situ) PMID:34411410; (Segmentation:14-19 somites, RNA in situ) PMID:22077099
- lbx2 (ladybird homeobox 2): (Segmentation:14-19 somites, RNA in situ) PMID:34411410; (Segmentation:14-19 somites, RNA in situ) PMID:22077099
- ldb2b: (Segmentation:20-25 somites, RNA in situ) PMID:9507128
- lhx1a: (Segmentation:20-25 somites, RNA in situ) PMID:9264264
- lhx3: (Pharyngula:Prim-5, RNA in situ) PMID:25231761
- lhx4: (Pharyngula:Prim-5, RNA in situ) PMID:25231761
- maptb: (Segmentation:14-19 somites, RNA in situ) PMID:19584432
- mdkb: (Segmentation:14-19 somites, RNA in situ) PMID:12743018
- meis3: (Segmentation:20-25 somites, RNA in situ) PMID:11684652
- mnx1 (motor neuron and pancreas homeobox 1): (Segmentation:20-25 somites, RNA in situ) PMID:15063174; (Segmentation:14-19 somites, RNA in situ) PMID:15063174
- mnx2a: (Segmentation:20-25 somites, RNA in situ) PMID:15063174
- mnx2b: (Segmentation:20-25 somites, RNA in situ) PMID:15063174
- myh14: (Segmentation:20-25 somites, RNA in situ) PMID:23665442
- ncam1a: (Segmentation:20-25 somites, RNA in situ) PMID:11461158
- ncam1b: (Segmentation:20-25 somites, RNA in situ) PMID:11461158
- ndrg4: (Segmentation:20-25 somites, RNA in situ) PMID:18407257
- neurog1 (neurogenin 1): (Segmentation:14-19 somites, RNA in situ) PMID:19151781; (Segmentation:14-19 somites, RNA in situ) PMID:18572157
- ninl: (Segmentation:14-19 somites, RNA in situ) PMID:26485645
- nkx2.2a: (Segmentation:14-19 somites, RNA in situ) PMID:19176587; (Pharyngula:Prim-5, RNA in situ) PMID:33531430; 4 more
- nkx6-1: (Segmentation:14-19 somites, RNA in situ) PMID:19176587; (Segmentation:14-19 somites, RNA in situ) PMID:15456722
- nog1: (Segmentation:14-19 somites, RNA in situ) PMID:10491267
- nog2: (Segmentation:14-19 somites, RNA in situ) PMID:10491267
- nol4lb: (Segmentation:14-19 somites, RNA in situ) PMID:26934290; (Segmentation:26+ somites, RNA in situ) PMID:26934290
- nr2f1a: (Segmentation:14-19 somites, RNA in situ) PMID:22836912
- nr2f2: (Segmentation:14-19 somites, RNA in situ) PMID:22836912; (Pharyngula:Prim-5, RNA in situ) PMID:24699544
- nr2f5 (nuclear receptor subfamily 2, group F, member 5): (Segmentation:14-19 somites, RNA in situ) PMID:22836912
- nrxn2a: (Segmentation:20-25 somites, RNA in situ) PMID:24218366
- odad1: (Segmentation:20-25 somites, RNA in situ) PMID:23144623
- olig2: (Segmentation:14-19 somites, RNA in situ) PMID:19176587; (Segmentation:14-19 somites, RNA in situ) PMID:24595292; 1 more
- olig3: (Segmentation:14-19 somites, RNA in situ) PMID:19425111
- pax2a (paired box 2a): (Segmentation:14-19 somites, RNA in situ) PMID:1811936; (Segmentation:14-19 somites, RNA in situ) PMID:18398471; 7 more
- pax2b: (Segmentation:20-25 somites, RNA in situ) PMID:9671580
- pax3a: (Segmentation:14-19 somites, RNA in situ) PMID:19176587
- pax6a (paired box 6a): (Segmentation:26+ somites, RNA in situ) PMID:23671706
- pax7b: (Segmentation:14-19 somites, RNA in situ) PMID:18417109
- pcdh10b: (Segmentation:14-19 somites, RNA in situ) PMID:18193022
- pcdh17: (Segmentation:14-19 somites, RNA in situ) PMID:19449025
- pcdh18b: (Segmentation:14-19 somites, RNA in situ) PMID:18415941
- pcdh19 (protocadherin 19): (Segmentation:14-19 somites, RNA in situ) PMID:19757381; (Segmentation:20-25 somites, RNA in situ) PMID:19615992
- pcna (proliferating cell nuclear antigen): (Segmentation:14-19 somites, RNA in situ) PMID:19176587
- pkd2l1 (polycystic kidney disease 2-like 1): (Segmentation:14-19 somites, RNA in situ) PMID:24834029; (Segmentation:20-25 somites, RNA in situ) PMID:24834029
- plxna1b (plexin A1b): (Segmentation:14-19 somites, RNA in situ) PMID:29107805
- plxna4: (Segmentation:14-19 somites, RNA in situ) PMID:37283310
- pnx: (Pharyngula:Prim-5, RNA in situ) PMID:12642490
- porcn: (Segmentation:14-19 somites, RNA in situ) PMID:22357957
- pou3f3b: (Segmentation:20-25 somites, RNA in situ) PMID:9016656; (Segmentation:14-19 somites, RNA in situ) PMID:1417821
- pparaa: (Segmentation:14-19 somites, RNA in situ) PMID:30358936; (Pharyngula:Prim-5, RNA in situ) PMID:30358936
- pparab: (Pharyngula:Prim-5, RNA in situ) PMID:30358936; (Segmentation:14-19 somites, RNA in situ) PMID:30358936
- prdm14: (Segmentation:20-25 somites, RNA in situ) PMID:23136389
- ptch2: (Segmentation:14-19 somites, RNA in situ) PMID:11566855
- rab11bb: (Segmentation:20-25 somites, RNA in situ) PMID:31884948
- rasl11b: (Segmentation:14-19 somites, RNA in situ) PMID:18197245
- rgs4: (Segmentation:14-19 somites, RNA in situ) PMID:23052218; (Segmentation:20-25 somites, RNA in situ) PMID:23052218
- rnf152: (Segmentation:14-19 somites, RNA in situ) PMID:29276941
- sall1a: (Segmentation:26+ somites, RNA in situ) PMID:12590351
- sb:cb8: (Segmentation:26+ somites, RNA in situ); (Segmentation:20-25 somites, RNA in situ); 1 more
- scrt1b: (Segmentation:20-25 somites, RNA in situ) PMID:21448584
- scrt2: (Segmentation:14-19 somites, RNA in situ) PMID:23516276
- sema4d: (Segmentation:14-19 somites, RNA in situ) PMID:23466355
- septin6: (Segmentation:14-19 somites, RNA in situ) PMID:24469395
- sh3gl1b: (Segmentation:14-19 somites, RNA in situ) PMID:18413315
- shha (sonic hedgehog signaling molecule a): (Segmentation:26+ somites, RNA in situ) PMID:9007236; (Pharyngula:Prim-5, RNA in situ) PMID:33531430
- slc18a3a: (Segmentation:26+ somites, RNA in situ) PMID:32948826
- slc18a3b: (Segmentation:26+ somites, RNA in situ) PMID:32948826
- slc1a2b: (Segmentation:20-25 somites, RNA in situ) PMID:22094018
- slc2a3a: (Segmentation:26+ somites, RNA in situ) PMID:31507372; (Segmentation:14-19 somites, RNA in situ) PMID:31507372
- slc5a7a: (Segmentation:26+ somites, RNA in situ) PMID:32948826
- sorbs3: (Segmentation:20-25 somites, RNA in situ) PMID:24004948
- sox2 (SRY-box transcription factor 2): (Segmentation:20-25 somites, RNA in situ) PMID:32292330
- sox21a: (Segmentation:20-25 somites, RNA in situ) PMID:19442542
- spag6: (Segmentation:20-25 somites, RNA in situ) PMID:23144623
- spega: (Pharyngula:Prim-5, RNA in situ) PMID:35293586
- spon1b: (Segmentation:20-25 somites, RNA in situ) PMID:9441663
- spry1: (Segmentation:26+ somites, RNA in situ) PMID:18729221
- stmn2a: (Segmentation:14-19 somites, RNA in situ) PMID:19272335
- stmn2b: (Segmentation:14-19 somites, RNA in situ) PMID:19272335
- sulf2a: (Segmentation:20-25 somites, RNA in situ) PMID:20981828; (Segmentation:14-19 somites, RNA in situ) PMID:20981828
- syn1 (synapsin I): (Segmentation:14-19 somites, RNA in situ) PMID:25239370
- syn2a: (Segmentation:20-25 somites, RNA in situ) PMID:25239370
- syn2b: (Segmentation:20-25 somites, RNA in situ) PMID:25239370
- tac1: (Segmentation:20-25 somites, RNA in situ) PMID:23528978
- tcf7l1a: (Segmentation:14-19 somites, RNA in situ) PMID:19176587; (Segmentation:14-19 somites, RT-PCR) PMID:19176587
- tcf7l1b: (Segmentation:14-19 somites, RNA in situ) PMID:19176587
- tenm4: (Segmentation:20-25 somites, RNA in situ) PMID:10495292
- tgif1: (Segmentation:14-19 somites, RNA in situ) PMID:17998248
- tsga10: (Segmentation:14-19 somites, RNA in situ) PMID:32149372
- tshz3b (teashirt zinc finger homeobox 3b): (Segmentation:20-25 somites, RNA in situ) PMID:20108322
- tubb5: (Segmentation:14-19 somites, RNA in situ) PMID:19176587
- txnb: (Segmentation:20-25 somites, RNA in situ) PMID:31310794
- unc119a2: (Segmentation:14-19 somites, RNA in situ) PMID:31055152
- unc119b (unc-119 lipid binding chaperone B): (Segmentation:14-19 somites, RNA in situ) PMID:31055152
- uncx: (Segmentation:14-19 somites, RNA in situ) PMID:31193955; (Segmentation:26+ somites, RNA in situ) PMID:31193955
- uts2d: (Segmentation:14-19 somites, RNA in situ) PMID:34655691
- vim: (Segmentation:14-19 somites, RNA in situ) PMID:9860133
- wls: (Segmentation:14-19 somites, RNA in situ) PMID:20652957
- zic1: (Segmentation:14-19 somites, RNA in situ) PMID:23937294
- zic2a: (Segmentation:14-19 somites, RNA in situ) PMID:23937294
- zic2b: (Segmentation:14-19 somites, RNA in situ) PMID:19176587

Structure: spinal cord neural tube
Portion of the posterior neural tube that gives rise to the spinal cord.
Identifier: ZFA:0007042
Parent terms: is a anatomical entity; is a portion of tissue; part of posterior neural tube
